Thrombosis
Homo sapiens, Enrichr library PhenGenI Association 2021

Set type: genes mapped to variants associated with a trait
Resource: https://www.ncbi.nlm.nih.gov/gap/phegeni

Genes (25):
PWRN1, ABO, F11-AS1, MIR196A1, TMEM170B, PROCR, TSPAN15, LRAT, GAPDHP50, N4BP2, RGS5, F5, SLC44A2, F2, RPL9P28, KCNG3, COX7A2L, FUNDC2, SVIL, ADTRP, ICE2P2, SETBP1, KNG1, FGG, RGS4
